Organism: Sus scrofa
Source: Gene Ontology annotations
Aspect: cellular component
Evidence codes: IBA biological aspect of ancestor; IEA electronic annotation

Genes annotated directly (1):
- TRIM46 (tripartite motif containing 46): is active in, IBA | located in, IEA

Further genes annotated to more specific terms (26):
- NAV1 (neuron navigator 1)
- ERMN (ermin)
- CNTNAP1 (contactin associated protein 1)
- LGI3 (leucine rich repeat LGI family member 3)
- ROBO2 (roundabout guidance receptor 2)
- SPTBN4 (spectrin beta, non-erythrocytic 4)
- KCNA4 (potassium voltage-gated channel subfamily A member 4)
- SPTAN1 (spectrin alpha, non-erythrocytic 1)
- MGLL (monoglyceride lipase)
- MBP (myelin basic protein)
- ANK3 (ankyrin 3)
- KCNC1 (potassium voltage-gated channel subfamily C member 1)
- MAP2 (microtubule associated protein 2)
- KCNA1 (potassium voltage-gated channel subfamily A member 1)
- HAPLN2 (hyaluronan and proteoglycan link protein 2)
- TUBB4A (tubulin beta 4A class IVa)
- DAGLA (diacylglycerol lipase alpha)
- MAG (myelin associated glycoprotein)
- DLG2 (discs large MAGUK scaffold protein 2)
- CHRNA7 (cholinergic receptor nicotinic alpha 7 subunit)
- KCNQ3 (potassium voltage-gated channel subfamily Q member 3)
- MAP1A (microtubule associated protein 1A)
- CNTN2 (contactin 2)
- SPTBN1 (spectrin beta, non-erythrocytic 1)
- KCNAB1 (potassium voltage-gated channel subfamily A regulatory beta subunit 1)
- SLITRK1 (SLIT and NTRK like family member 1)

GO term: main axon
The main axonal trunk, as opposed to the collaterals; i.e., excluding collaterals, terminal, spines, or dendrites.
Identifier: GO:0044304
Synonyms: axon trunk
Parent terms: is a cellular anatomical structure; part of axon
Child terms with annotated genes: axolemma (4); node of Ranvier (4); internode region of axon (3); paranode region of axon (6); axon initial segment (11); varicosity (3); juxtaparanode region of axon (6)
